# 500 genes down-regulated by SARS-CoV-1 in human intestinal organoids from GSE149312 24h

Organism: Homo sapiens
Source: Enrichr library COVID-19 Related Gene Sets 2021
Set type: gene sets from coronavirus studies: infection signatures, host interactors and screen hits
Resource: https://maayanlab.cloud/covid19/

Genes (456):
HSPA12A, CDK19, TGFBI, FGFR2, HOXB8, HDAC11, GAL3ST1, TMEM97, PDK1, PTPRN2, PIGR, METTL15, CDCA7, TRIB2, MPZL2, AQP5, TMEM245, CDA, BCL6, HK2, CA11, PRRC2B, GSDMA, ESPN, CEP290,
LUC7L3, FGFRL1, GSAP, TPPP3, TAPBP, DBP, CDHR5, BOD1L1, PPP1R9B, TMEM94, ECI2, AKAP9, SIPA1, CEACAM7, SLC12A2, MKRN1, COLGALT2, ANKRD26, KIAA1191, LGR5, CENPH, WDR48, GPT2, ASCL2, BNIP3,
GAPDH, YPEL3, BRD10, PDGFB, VNN1, CEP250, CCDC146, SYT13, PFKFB3, PBXIP1, SLC50A1, FHIT, AK4, GOLGB1, TFF3, TMEM171, SLC15A1, PNRC1, POU2AF3, HHLA2, P4HA1, RPS6KA2, PHLPP1, PHF21A, LEMD1,
P2RX4, SOX9, USP28, CPD, KLF11, KIF22, FRY, TFF2, CENPF, FAM131B, HLA-A, DENND1C, ZNF511, TNFSF10, KLK1, TMCC1, ANO9, SRGAP2B, CRTAP, FAM117B, RNASE4, CDKN1B, PLOD2, NUDCD3, PDZK1IP1,
IFNGR2, BHLHE40, PRKAB2, FOXN3, PAFAH1B3, ANKZF1, SMIM24, APOBEC1, DHCR7, POLR2A, HAUS6, PLXNA3, AXL, PALM3, NME4, SMC4, PIGZ, GSTM3, FCGRT, CYP4X1, HLA-B, CCDC28A, TMEM107, MLXIPL, GBE1,
ATRX, LETMD1, COL17A1, PIGL, ADM, SUN2, SYBU, PPARA, DUOX2, RFX7, PRSS8, GLCE, RAP1GAP2, GRINA, USP53, ANKRD12, TMTC2, MAB21L3, PNCK, GOLGA4, OLFM2, PALD1, ANG, ADAM8, NYNRIN,
SPAG4, LRP1, ROCK1, KCNN4, KLHL24, SAT1, GPR153, TMEM176A, CYP3A5, KMT2A, CCNI, CEACAM1, SYT7, ZNF267, MOSPD3, FARP1, MEP1A, PPP1R3E, ERO1A, PTMS, MLH3, ARHGEF40, MKNK2, RNF186, TFF1,
TIPE1, SYNPR, LDHA, SOX12, ELF2, REEP6, PGPEP1, SLC39A4, FXR1, INSIG2, GATAD2B, WDR19, NDRG1, MUC1, LCN2, PSAP, YBX2, PCMTD1, PTPRR, PELI2, TFRC, CALB2, ZC3H6, ENO2, TMEM143,
SORBS1, MCM2, SLC51A, THOC2, SLC25A36, DBN1, STXBP1, HAUS4, DHTKD1, AKAP11, IGF1R, ANGPTL4, FOXA2, PTMA, CIDEC, CALCOCO1, KCNMB4, QSOX1, EDN2, FAM13A, HMBOX1, HES6, PFKFB4, AHCYL1, HLA-G,
TNRC6B, TINAGL1, RGMB, ALDH18A1, CCSER2, LGALS3BP, KANSL1, FGFR4, ASPM, ZNF292, PHKA2, UCP2, TSC22D3, REN, RNF24, TRAF5, SC5D, ATXN1, ZFC3H1, APP, MPP3, BNIP3L, PDK2, LRP4, TMEM176B,
NFIL3, NR6A1, ECH1, DOK7, TKFC, EGLN3, SH3BP4, ATF7IP, TXNIP, ECM1, PIK3R1, NFIX, NFAT5, DHRS3, RASA4, ERMP1, SLC6A6, CYP2S1, NBR1, ATP2B4, YPEL5, SMOC1, LYZ, NRM, CREBRF,
GAS2L3, VLDLR, FABP6, HPCAL1, SLC2A1, RLF, EHMT2, ORAI3, SEZ6L2, NDNF, ALDH6A1, HIF1A, ARRDC3, OLFM4, ZBTB44, SLC11A2, TMEM38A, SCD, MAN2B1, CLK3, PMM1, PML, CLMN, TRIB3, SORL1,
PRKCG, SLC5A3, SERPINA1, MPZL3, EPHB3, CXCR4, SBF2, ASIC1, BTG2, BRWD3, BCKDHA, PCYOX1L, SLC38A2, ZNF385A, GALNT10, TNFRSF11A, HSPA1L, AOAH, MGAT5, SYNE2, MSL2, ISYNA1, SEMA6A, GNS, UNC93A,
RNASE1, STC2, DNAL1, SNTB1, WDR45B, FAIM2, CA9, MOGAT2, ZMYM3, GPATCH8, SMPDL3A, ULK1, ASAP1, GRB7, EFNA1, TCN2, CLK1, ZFP36L1, QPRT, PGK1, EIF4A2, KIF14, BDP1, CEP295, MXI1,
COL6A1, ZMYND8, SLC16A3, INPP5D, B2M, PDK3, DDIT4, UNC119B, FCGBP, TM6SF2, ANKRD37, SNX25, CAPN12, PLIN1, GSN, VEGFA, BTG1, PIK3IP1, CENPE, PLIN2, SLC6A8, SLC27A1, PAG1, FXYD5, ETS2,
SOX4, MEX3A, CLDN15, GDE1, GRAMD1A, CAMTA2, CREB3L3, MSLN, DGAT2, ZNF395, SLC38A11, DNM2, ATP9A, VWA2, RTKN2, PFKP, KDM3A, SLC40A1, PIAS3, CLIC3, HILPDA, IGFBP4, IGFBP3, CD74, DPYSL2,
KHNYN, ACSL5, SMIM3, CRAT, LCK, PGM1, HIVEP3, PCK1, TSC22D1, PFKL, KIF1B, PRAP1, SMOC2, CDKN1C, PACS1, PPP1R1B, HSD11B1L, ITPR2, VEGFB, FAM193A, SFRP5, RBPJ, CEMIP, IVNS1ABP, TMEM92,
SLC39A10, TMC4, GRN, BBX, INO80D, FUCA1, MLEC, ALDOA, PROM1, KCNQ1, TMEM123, LGALS1, DBNDD1, SLCO4A1, PLEKHB1, IL2RG, PDCD4, P4HA2, GOLGA8A, ZKSCAN1, RBBP4, LHPP, LMAN1, PNISR, TPI1,
ALDOC, RASA1, GMDS, EFNA3, SMARCA1, SLC5A1

Study: GSE149312
